# PD053774

Organism: Homo sapiens
Source: Probes & Drugs

Targets (8):
- CYP2A6 (cytochrome P450 family 2 subfamily A member 6): biochemical pActivity 4.01
- CYP2B6 (cytochrome P450 family 2 subfamily B member 6): biochemical pActivity 5.37
- CYP2C19 (cytochrome P450 family 2 subfamily C member 19): biochemical pActivity 5.03
- CYP2C8 (cytochrome P450 family 2 subfamily C member 8): biochemical pActivity 5.7
- CYP2C9 (cytochrome P450 family 2 subfamily C member 9): biochemical pActivity 4.96
- CYP2D6 (cytochrome P450 family 2 subfamily D member 6 (gene/pseudogene)): biochemical pActivity 4.26
- CYP3A4 (cytochrome P450 family 3 subfamily A member 4): biochemical pActivity 4.67
- HTR1A (5-hydroxytryptamine receptor 1A): cellular pActivity 5.43
